Organism: Homo sapiens
Source: miEAA, miRPathDB Reactome mature

microRNAs (25):
hsa-miR-2054 hsa-miR-584-5p hsa-miR-653-5p hsa-miR-454-3p hsa-miR-7109-3p hsa-miR-433-3p hsa-miR-6826-5p hsa-miR-378a-3p hsa-miR-4643 hsa-miR-140-5p hsa-miR-96-3p hsa-miR-7973 hsa-miR-376c-3p hsa-miR-6716-5p hsa-miR-3666 hsa-miR-6846-3p hsa-miR-216b-5p hsa-miR-301a-3p hsa-miR-6859-3p hsa-miR-4295 hsa-miR-550a-3p hsa-miR-130a-3p hsa-miR-9-3p hsa-miR-548b-3p hsa-miR-301b-3p

microRNA set: Negative regulation of FGFR2 signaling
